mood disorders
Homo sapiens, Harmonizome dataset GAD Gene-Disease Associations

Set type: disease
Association: gene-disease associations curated from genetic association studies
Measurement: genetic association by data aggregation from genome-wide association and other genetic association studies

Genes (35):
- HTR1A (5-hydroxytryptamine receptor 1A)
- IL1A (interleukin 1 alpha)
- GRM3 (glutamate metabotropic receptor 3)
- IL1B (interleukin 1 beta)
- SLC6A4 (solute carrier family 6 member 4)
- HTR2A (5-hydroxytryptamine receptor 2A)
- DAOA (D-amino acid oxidase activator)
- HES6 (hes family bHLH transcription factor 6)
- ESR1 (estrogen receptor 1)
- PBRM1 (polybromo 1)
- NQO1 (NAD(P)H quinone dehydrogenase 1)
- NR1D1 (nuclear receptor subfamily 1 group D member 1)
- GNB3 (G protein subunit beta 3)
- IL10 (interleukin 10)
- CCL2 (C-C motif chemokine ligand 2)
- LIN7C (lin-7 cell polarity scaffold C)
- AVP (arginine vasopressin)
- IL6 (interleukin 6)
- HTR1B (5-hydroxytryptamine receptor 1B)
- NR3C1 (nuclear receptor subfamily 3 group C member 1)
- TPH1 (tryptophan hydroxylase 1)
- TNF (tumor necrosis factor)
- MAOA (monoamine oxidase A)
- IFNG (interferon gamma)
- IL1RN (interleukin 1 receptor antagonist)
- GRM2 (glutamate metabotropic receptor 2)
- WFS1 (wolframin ER transmembrane glycoprotein)
- NOS1 (nitric oxide synthase 1)
- COMT (catechol-O-methyltransferase)
- NTRK3 (neurotrophic receptor tyrosine kinase 3)
- HTR6 (5-hydroxytryptamine receptor 6)
- APOE (apolipoprotein E)
- BDNF (brain derived neurotrophic factor)
- ADCY9 (adenylate cyclase 9)
- DRD2 (dopamine receptor D2)
